# cellular response to organic cyclic compound (GO:0071407)

Organism: Homo sapiens
Source: miEAA, GO Annotations indirect mature

microRNAs (325):
hsa-miR-590-3p, hsa-miR-7111-3p, hsa-miR-195-3p, hsa-miR-6513-5p, hsa-miR-422a, hsa-miR-130b-3p, hsa-miR-4797-3p, hsa-miR-4758-5p, hsa-miR-16-2-3p, hsa-miR-200a-3p, hsa-miR-6760-3p, hsa-miR-511-5p, hsa-miR-4756-3p, hsa-miR-1264, hsa-miR-520b-3p, hsa-miR-450b-3p, hsa-miR-4775, hsa-miR-193b-3p, hsa-miR-6853-5p, hsa-miR-4796-3p, hsa-miR-548aa, hsa-miR-19b-3p, hsa-miR-206, hsa-miR-4264, hsa-miR-4328,
hsa-miR-31-3p, hsa-miR-653-5p, hsa-miR-584-5p, hsa-miR-7977, hsa-miR-548az-5p, hsa-miR-6512-3p, hsa-miR-1255b-5p, hsa-miR-4689, hsa-miR-6832-3p, hsa-miR-3121-3p, hsa-miR-34a-5p, hsa-miR-5000-5p, hsa-miR-1255a, hsa-miR-29b-1-5p, hsa-miR-1-3p, hsa-miR-887-3p, hsa-miR-411-3p, hsa-miR-4288, hsa-miR-6881-3p, hsa-miR-548ar-3p, hsa-miR-211-5p, hsa-miR-619-5p, hsa-miR-124-3p, hsa-miR-526b-3p, hsa-miR-520h,
hsa-miR-340-5p, hsa-miR-519d-3p, hsa-miR-4773, hsa-miR-6083, hsa-miR-142-3p, hsa-miR-4726-5p, hsa-miR-302a-3p, hsa-miR-4307, hsa-miR-5586-5p, hsa-miR-1276, hsa-miR-4735-5p, hsa-miR-223-3p, hsa-miR-758-3p, hsa-miR-324-3p, hsa-miR-548e-3p, hsa-miR-4295, hsa-miR-4644, hsa-miR-567, hsa-miR-4469, hsa-miR-548t-3p, hsa-miR-4713-5p, hsa-miR-3119, hsa-miR-204-5p, hsa-miR-296-3p, hsa-miR-5006-3p,
hsa-miR-331-3p, hsa-miR-548az-3p, hsa-miR-20b-5p, hsa-miR-106b-5p, hsa-miR-877-3p, hsa-miR-623, hsa-miR-4438, hsa-miR-6506-5p, hsa-miR-587, hsa-miR-6830-3p, hsa-miR-125a-5p, hsa-miR-2467-5p, hsa-miR-185-5p, hsa-miR-302d-3p, hsa-miR-6508-3p, hsa-miR-6077, hsa-miR-6888-3p, hsa-miR-513a-5p, hsa-miR-5692a, hsa-miR-4268, hsa-miR-887-5p, hsa-miR-520d-3p, hsa-miR-6807-5p, hsa-miR-545-5p, hsa-miR-4685-3p,
hsa-miR-1237-3p, hsa-miR-204-3p, hsa-miR-5589-5p, hsa-miR-380-3p, hsa-miR-301b-3p, hsa-miR-627-3p, hsa-miR-5703, hsa-miR-4640-5p, hsa-miR-4446-5p, hsa-miR-6885-3p, hsa-miR-510-3p, hsa-miR-17-5p, hsa-miR-3192-5p, hsa-miR-6504-3p, hsa-miR-4726-3p, hsa-miR-379-3p, hsa-miR-6509-3p, hsa-miR-655-3p, hsa-miR-15b-5p, hsa-miR-3613-3p, hsa-let-7g-3p, hsa-miR-6783-5p, hsa-miR-7113-3p, hsa-miR-4516, hsa-miR-4484,
hsa-miR-18a-3p, hsa-miR-6768-3p, hsa-miR-4731-5p, hsa-miR-187-3p, hsa-miR-4495, hsa-miR-552-5p, hsa-miR-590-5p, hsa-miR-5582-3p, hsa-miR-4659a-3p, hsa-miR-6874-3p, hsa-miR-197-3p, hsa-miR-3919, hsa-miR-500a-5p, hsa-miR-1248, hsa-miR-675-5p, hsa-miR-125b-5p, hsa-miR-29b-3p, hsa-miR-20a-5p, hsa-miR-4641, hsa-miR-4531, hsa-miR-5007-5p, hsa-miR-3922-3p, hsa-miR-663a, hsa-miR-4298, hsa-miR-346,
hsa-miR-106a-3p, hsa-miR-3124-3p, hsa-miR-769-3p, hsa-miR-518a-5p, hsa-miR-24-3p, hsa-miR-197-5p, hsa-miR-6088, hsa-miR-373-3p, hsa-miR-4770, hsa-miR-4748, hsa-miR-214-3p, hsa-miR-186-3p, hsa-miR-6882-5p, hsa-miR-501-5p, hsa-miR-520g-3p, hsa-miR-4633-5p, hsa-miR-3934-5p, hsa-miR-3916, hsa-miR-4314, hsa-miR-302c-3p, hsa-miR-450a-1-3p, hsa-miR-203a-3p, hsa-miR-335-5p, hsa-miR-1302, hsa-miR-5571-5p,
hsa-miR-297, hsa-miR-6806-3p, hsa-miR-140-5p, hsa-miR-372-3p, hsa-miR-563, hsa-miR-520a-3p, hsa-miR-3176, hsa-miR-27b-3p, hsa-miR-6507-5p, hsa-miR-574-3p, hsa-miR-4434, hsa-miR-1252-3p, hsa-miR-148b-3p, hsa-miR-4311, hsa-miR-7-5p, hsa-miR-125a-3p, hsa-miR-8084, hsa-miR-1226-3p, hsa-miR-520c-3p, hsa-miR-1238-5p, hsa-miR-4659b-3p, hsa-miR-548ap-3p, hsa-miR-1224-5p, hsa-miR-4464, hsa-miR-3150b-3p,
hsa-miR-106a-5p, hsa-miR-145-5p, hsa-miR-5010-3p, hsa-miR-380-5p, hsa-miR-6856-5p, hsa-miR-548e-5p, hsa-miR-3925-5p, hsa-miR-5190, hsa-miR-130a-3p, hsa-miR-652-5p, hsa-miR-3976, hsa-miR-6718-5p, hsa-miR-4679, hsa-miR-4306, hsa-miR-3666, hsa-miR-495-3p, hsa-miR-892b, hsa-miR-27a-3p, hsa-miR-200c-3p, hsa-miR-548t-5p, hsa-miR-632, hsa-miR-6740-5p, hsa-miR-6875-3p, hsa-miR-323b-3p, hsa-miR-3125,
hsa-miR-208a-5p, hsa-miR-4676-3p, hsa-miR-5579-5p, hsa-miR-155-5p, hsa-miR-6728-5p, hsa-miR-6744-5p, hsa-miR-21-5p, hsa-miR-3915, hsa-miR-4646-5p, hsa-miR-374c-5p, hsa-miR-452-5p, hsa-miR-6833-3p, hsa-miR-3913-5p, hsa-miR-342-3p, hsa-miR-221-3p, hsa-miR-222-3p, hsa-miR-143-3p, hsa-miR-200b-3p, hsa-miR-208b-5p, hsa-miR-625-3p, hsa-miR-520f-5p, hsa-miR-2113, hsa-miR-193a-3p, hsa-miR-6858-5p, hsa-miR-629-3p,
hsa-miR-548f-3p, hsa-miR-1270, hsa-miR-3646, hsa-miR-1229-3p, hsa-miR-744-5p, hsa-miR-429, hsa-miR-4797-5p, hsa-miR-4733-3p, hsa-miR-512-3p, hsa-miR-203b-5p, hsa-miR-25-3p, hsa-miR-583, hsa-miR-454-3p, hsa-miR-6780a-3p, hsa-miR-19a-3p, hsa-miR-3122, hsa-miR-148a-3p, hsa-miR-1913, hsa-miR-6758-5p, hsa-miR-548l, hsa-miR-98-5p, hsa-miR-764, hsa-miR-4677-3p, hsa-miR-6868-3p, hsa-miR-4719,
hsa-miR-548a-3p, hsa-miR-301a-3p, hsa-miR-4755-5p, hsa-miR-7151-3p, hsa-miR-6809-3p, hsa-miR-4287, hsa-miR-3148, hsa-miR-6835-3p, hsa-miR-6859-5p, hsa-miR-181a-2-3p, hsa-miR-3190-3p, hsa-miR-892c-3p, hsa-miR-186-5p, hsa-miR-93-5p, hsa-miR-4784, hsa-miR-616-3p, hsa-miR-6849-3p, hsa-miR-3120-5p, hsa-miR-4680-5p, hsa-miR-4799-5p, hsa-miR-26b-5p, hsa-miR-3928-3p, hsa-miR-141-3p, hsa-miR-633, hsa-miR-200c-5p,
hsa-miR-6720-5p, hsa-miR-96-5p, hsa-miR-302e, hsa-miR-148a-5p, hsa-miR-3928-5p, hsa-miR-3191-5p, hsa-miR-532-5p, hsa-miR-5093, hsa-miR-3664-5p, hsa-miR-302b-3p, hsa-miR-1231, hsa-miR-187-5p, hsa-miR-148b-5p, hsa-miR-152-3p, hsa-miR-4294, hsa-miR-146a-5p, hsa-miR-4768-5p, hsa-miR-144-3p, hsa-miR-520e-3p, hsa-miR-6867-3p, hsa-miR-548an, hsa-miR-5705, hsa-miR-4708-5p, hsa-miR-5089-5p, hsa-miR-122-5p
